SOX9 (SRY-box transcription factor 9)
Homo sapiens, ChEA3 tissue library, colon

Content: genes co-expressed with the factor in samples of this tissue

Co-expressed genes (300):
MYC, HNRNPA0, AC037482.2, DNAAF5, PHF5A, AC087350.1, MAGEA2B, PTBP1, SAPCD2P3, TWNK, PHLDA1, AC018867.1, TRIB1, BYSL, SRSF2, RP4-756H11.4, RRS1, MAGEF1, NIFKP9, DUSP5, HASPIN, AC091180.1, CTA-276O3.4, RP11-224O19.4, COX6B1P5,
ABHD17AP3, RP11-627K11.3, SNRPCP19, ATIC, PPP1R26, TBCAP3, RP11-602M11.4, GJB3, MSLN, PMAIP1, HOXB8, RP11-253M7.3, THOC3, CTC-571O20.1, FOXD1, RP11-1H8.1, TGIF1, FBXO5, KRTAP2-3, RPS20P31, UBE2FP3, IPO4, RP11-397G5.2, EEF1A2, RP11-416A17.1,
RP11-475I24.7, ASIC1, RP11-87N3.6, TMEM201, SCRIB, RP11-5P18.1, RP11-365D23.2, SNRPFP4, KTI12, UQCC4, PRPS1P2, CHPF, ZIC5, EIF5AP3, ATP6V0E1P1, RHOQP1, KHSRP, NOL6, DPRXP1, DUSP4, RP13-672B3.5, SSRP1, CYCSP10, GAL, BRD2,
CDT1, GAMT, YOD1, TPRKBP2, KRTAP4-9, NKRF, RP11-691F15.1, IRF2BP1, AC012314.19, RP11-1H8.4, HNRNPL, RP11-667M19.4, SCGB3A2, DNTTIP1, SACK1H, ABHD16B, TRAP1, CFAP144, LRRC14, MRGBP, AHCY, MYEOV, FGF18, FBXW4P1, PHF5AP1,
YRDC, POMGNT2, DDX28, NOC2L, RNF225, MED26, IER3, TSC22D1, KHDRBS1, RNPS1, WEE1, GTF3C4, RP11-60E8.4, MSTO2P, GEMIN4, ZBTB12, ADNP2, CH17-38B12.4, MYBBP1A, TRIM28, RP13-685P2.7, HMGB2, ALYREF, MIPEPP1, GCSH,
ILF3, CCT7, NTF4, RP3-522J7.5, LIF, SRSF8, PRMT5, FGFRL1, SERTAD2, TSSK5P, YTHDF1, HDHD5, BMP4, C1QBP, RP11-231P20.5, FOSL1, BNIP3P2, H2AX, NDUFB1P1, AMIGO3, RP11-479I16.2, AC133551.1, ABCA2, DUSP6, SLC3A2,
NAT10, OVGP1, GANAB, GRPEL1, ADO, MCM6, ZNF324, EPOP, TYW2, GPI, CH507-9B2.5, PAICS, SUPT4H1P1, TMEM52, RP13-26D14.2, SNRNP200, MRM2, TP53TG3F, CCT8, CARM1, LONP1, VARS1, ACTL8, SRRM5, MRTO4,
RPL8, TCF3P1, SCARB1, FASTKD4, RPS2, BUD23, PSMD3, ZNHIT2, ETV4, ZNF598, RTKN, EID2, GCAT, TYMS, PIERCE1, BCL2L1, PRPF8, CHTOP, CHAMP1, TEX19, RAC3, MIEF1, PLEKHN1, U2AF2, CCT2,
UBFD1, EIF5A, SRRT, TOP1MT, HSPD1, RNF26, PRMT1, TOMM34, LARGE2, ZIC2, LRFN4, PAQR4, HNRNPM, RP11-573D15.1, CDC20, WWC1, RP11-384L8.2, RP1-134O19.3, FANCG, GAPDHS, UNG, YDJC, MCM2, DAZAP1, POLD1,
PA2G4, SLCO4A1, CRKL, RPL7P9, SNRPB, RP11-397P13.7, RNF208, TBCD, AKR7A2P1, KRTAP4-7, EIF4A1, PDP1, SIGMAR1, CYB5D1, METRN, INPP5E, ADGRL1, HNRNPA3P9, CBX8, TCP1, CTD-2521M24.13, DPH2, WFDC10A, NXPH4, FBL,
SORD, TNS4, COPG2, NOP2, BOP1, HSP90AB1, BNIP3P6, NUCLEOLIN, RP11-144H23.2, CDK2, RP11-214K3.5, SMARCC1, RAN, CTXN1, MCM3, MCM7, NCAPD2, NUP188, MKI67, CILP2, QSOX2, DHX33, HMGB1, TFDP1, DNMT1,
SPRY4, CDH24, KLHL17, SHMT2, CTU2, RP11-1084A12.1, MLST8, ELAVL1, GPR3, ZBED2, MARS2, ZNF146, NSMCE3, KREMEN2, USP5, PABIR2, SLC35B2, RPUSD2, RPL14, RP13-638C3.6, ENC1, ADNP, NME1, DDX54, EIF4G1
